regulation of oxidative phosphorylation
Mus musculus, Gene Ontology annotations

Any process that modulates the frequency, rate or extent of the chemical reactions and pathways resulting in the phosphorylation of ADP to ATP that accompanies the oxidation of a metabolite through the operation of the respiratory chain. Oxidation of compounds establishes a proton gradient across the membrane, providing the energy for ATP synthesis.

Identifier: GO:0002082
Synonyms: OXPHOS
Parent terms: is a regulation of aerobic respiration
Regulates: regulates oxidative phosphorylation
Child terms with annotated genes: negative regulation of oxidative phosphorylation (11); positive regulation of oxidative phosphorylation (5)
Aspect: biological process
Evidence codes: IDA direct assay; IEA electronic annotation; IMP mutant phenotype; ISO sequence orthology; ISS sequence or structural similarity

Genes annotated directly (12):
- Abcd1 (ATP-binding cassette, sub-family D member 1): involved in, IMP PMID:23604518
- Ak4 (adenylate kinase 4): involved in, ISS
- Atp7a (ATPase, copper transporting, alpha polypeptide): acts upstream of or within, IMP PMID:8550574
- Macroh2a1 (macroH2A.1 histone): involved in, IDA PMID:28991266
- Myc (Myc proto-oncogene, bHLH transcription factor): involved in, ISO
- Pink1 (PTEN induced putative kinase 1): involved in, IEA; ISO
- Shmt2 (serine hydroxymethyltransferase 2 (mitochondrial)): involved in, IMP PMID:29323231; IEA; ISO
- Slc25a23 (solute carrier family 25 (mitochondrial carrier; phosphate carrier), member 23): acts upstream of or within, IMP PMID:23344948
- Slc25a33 (solute carrier family 25, member 33): involved in, ISS; IEA; ISO
- Tefm (transcription elongation factor, mitochondrial): involved in, IEA; ISO
- Tmem135 (transmembrane protein 135): acts upstream of or within, IMP (occurs in mitochondrion) PMID:33064130
- Uqcc2 (ubiquinol-cytochrome c reductase complex assembly factor 2): involved in, IMP PMID:22363741; ISO

Further genes annotated to more specific terms (15):
Actn3, Apoc3, Coxfa4l2, Dnajc15, Etfrf1, Fmc1, Mlxipl, Myog, Nupr1, Pde2a, Ppif, Rhoa, Sirt3, Tnf, Vcp
